Organism: Homo sapiens
Source: Rat Genome Database disease ontology annotations
Evidence codes: IAGP association of genotype and phenotype

Genes annotated directly (1):
- MSH4 (mutS homolog 4): IAGP from ClinVar; IAGP from OMIM; IAGP from ClinVar PMID:25741868

Disease: Primary Ovarian Insufficiency 20
Characterized by female infertility due to secondary amenorrhea. Caused by homozygous mutation in the MSH4 gene on chromosome 1p31.
Identifier: DOID:9002716
Synonyms: POF20; premature ovarian failure 20
Parent terms: is a primary ovarian insufficiency
